Organism: Homo sapiens
Source: Probes & Drugs

Targets (8):
- KDM4E (lysine demethylase 4E): biochemical pActivity 4.6
- KMT2A (lysine methyltransferase 2A): biochemical pActivity 4.6
- L3MBTL1 (L3MBTL histone methyl-lysine binding protein 1): biochemical pActivity 5.15
- MAPT (microtubule associated protein tau): biochemical pActivity 4.6
- NPSR1 (neuropeptide S receptor 1): biochemical pActivity 5.0
- POLB (DNA polymerase beta): biochemical pActivity 4.7
- RAD52 (RAD52 DNA repair protein): biochemical pActivity 5.8
- RORC (RAR related orphan receptor C): biochemical pActivity 4.45

Compound: MMV000304
